microRNA set: SP2
Species: Homo sapiens
Database: miEAA, TransmiR Transcription factors precursor

microRNAs (311):
hsa-let-7a-1, hsa-let-7d, hsa-let-7f-1, hsa-mir-101-2, hsa-mir-10392, hsa-mir-10395, hsa-mir-10396a, hsa-mir-10397, hsa-mir-103a-1, hsa-mir-103a-2, hsa-mir-10400, hsa-mir-106b, hsa-mir-1178, hsa-mir-1180, hsa-mir-1181, hsa-mir-1183, hsa-mir-12119, hsa-mir-12122, hsa-mir-12127, hsa-mir-12136, hsa-mir-1226, hsa-mir-1236, hsa-mir-1244-1, hsa-mir-1255a, hsa-mir-1266,
hsa-mir-1273c, hsa-mir-1276, hsa-mir-1278, hsa-mir-128-1, hsa-mir-1290, hsa-mir-1291, hsa-mir-1294, hsa-mir-1306, hsa-mir-1307, hsa-mir-130b, hsa-mir-1343, hsa-mir-146b, hsa-mir-148b, hsa-mir-1537, hsa-mir-1539, hsa-mir-181a-1, hsa-mir-181b-1, hsa-mir-182, hsa-mir-1825, hsa-mir-183, hsa-mir-185, hsa-mir-186, hsa-mir-1909, hsa-mir-191, hsa-mir-1913,
hsa-mir-1914, hsa-mir-210, hsa-mir-219a-1, hsa-mir-22, hsa-mir-2355, hsa-mir-2467, hsa-mir-25, hsa-mir-296, hsa-mir-298, hsa-mir-29b-2, hsa-mir-29c, hsa-mir-301a, hsa-mir-301b, hsa-mir-3064, hsa-mir-30c-1, hsa-mir-30e, hsa-mir-3115, hsa-mir-3125, hsa-mir-3133, hsa-mir-3158-1, hsa-mir-3162, hsa-mir-3163, hsa-mir-3165, hsa-mir-3176, hsa-mir-3177,
hsa-mir-3178, hsa-mir-3179-1, hsa-mir-3179-4, hsa-mir-3180-1, hsa-mir-3180-2, hsa-mir-3180-3, hsa-mir-3181, hsa-mir-3192, hsa-mir-3198-2, hsa-mir-3202-1, hsa-mir-320a, hsa-mir-320b-2, hsa-mir-320e, hsa-mir-330, hsa-mir-335, hsa-mir-339, hsa-mir-33a, hsa-mir-3609, hsa-mir-3615, hsa-mir-3618, hsa-mir-3648-2, hsa-mir-3652, hsa-mir-3654, hsa-mir-3655, hsa-mir-3659,
hsa-mir-3688-2, hsa-mir-3691, hsa-mir-3909, hsa-mir-3913-1, hsa-mir-3913-2, hsa-mir-3916, hsa-mir-3917, hsa-mir-3928, hsa-mir-3940, hsa-mir-3942, hsa-mir-425, hsa-mir-4258, hsa-mir-4312, hsa-mir-4326, hsa-mir-4329, hsa-mir-4420, hsa-mir-4423, hsa-mir-4440, hsa-mir-4441, hsa-mir-4442, hsa-mir-4448, hsa-mir-4449, hsa-mir-4452, hsa-mir-4458, hsa-mir-4470,
hsa-mir-4479, hsa-mir-4482, hsa-mir-4485, hsa-mir-4504, hsa-mir-4511, hsa-mir-4517, hsa-mir-4519, hsa-mir-4525, hsa-mir-454, hsa-mir-4638, hsa-mir-4639, hsa-mir-4647, hsa-mir-4651, hsa-mir-4657, hsa-mir-4667, hsa-mir-4676, hsa-mir-4690, hsa-mir-4691, hsa-mir-4695, hsa-mir-4709, hsa-mir-4721, hsa-mir-4723, hsa-mir-4726, hsa-mir-4727, hsa-mir-4728,
hsa-mir-4729, hsa-mir-4730, hsa-mir-4745, hsa-mir-4747, hsa-mir-4748, hsa-mir-4750, hsa-mir-4751, hsa-mir-4753, hsa-mir-4762, hsa-mir-4766, hsa-mir-4774, hsa-mir-4775, hsa-mir-4779, hsa-mir-4786, hsa-mir-4793, hsa-mir-4796, hsa-mir-4800, hsa-mir-4999, hsa-mir-5004, hsa-mir-5047, hsa-mir-5088, hsa-mir-5187, hsa-mir-544b, hsa-mir-548aw, hsa-mir-548bb,
hsa-mir-548d-1, hsa-mir-548e, hsa-mir-548l, hsa-mir-548p, hsa-mir-550a-1, hsa-mir-5582, hsa-mir-5587, hsa-mir-568, hsa-mir-5682, hsa-mir-5688, hsa-mir-5690, hsa-mir-5692c-2, hsa-mir-5697, hsa-mir-5703, hsa-mir-5706, hsa-mir-571, hsa-mir-5787, hsa-mir-581, hsa-mir-593, hsa-mir-597, hsa-mir-6079, hsa-mir-609, hsa-mir-613, hsa-mir-6133, hsa-mir-616,
hsa-mir-625, hsa-mir-627, hsa-mir-635, hsa-mir-636, hsa-mir-637, hsa-mir-638, hsa-mir-639, hsa-mir-640, hsa-mir-641, hsa-mir-647, hsa-mir-6501, hsa-mir-6511a-1, hsa-mir-6515, hsa-mir-6516, hsa-mir-6529, hsa-mir-658, hsa-mir-663a, hsa-mir-664b, hsa-mir-671, hsa-mir-6721, hsa-mir-6727, hsa-mir-6728, hsa-mir-6729, hsa-mir-6735, hsa-mir-6737,
hsa-mir-6739, hsa-mir-6741, hsa-mir-6742, hsa-mir-6747, hsa-mir-6748, hsa-mir-6749, hsa-mir-6750, hsa-mir-6751, hsa-mir-6752, hsa-mir-6754, hsa-mir-6757, hsa-mir-6758, hsa-mir-6759, hsa-mir-676, hsa-mir-6762, hsa-mir-6764, hsa-mir-6766, hsa-mir-6767, hsa-mir-6768, hsa-mir-6770-1, hsa-mir-6770-3, hsa-mir-6773, hsa-mir-6774, hsa-mir-6778, hsa-mir-6783,
hsa-mir-6785, hsa-mir-6786, hsa-mir-6788, hsa-mir-6791, hsa-mir-6793, hsa-mir-6796, hsa-mir-6797, hsa-mir-6798, hsa-mir-6799, hsa-mir-6800, hsa-mir-6801, hsa-mir-6810, hsa-mir-6812, hsa-mir-6816, hsa-mir-6819, hsa-mir-6821, hsa-mir-6824, hsa-mir-6825, hsa-mir-6831, hsa-mir-6832, hsa-mir-6833, hsa-mir-6838, hsa-mir-6839, hsa-mir-6840, hsa-mir-6842,
hsa-mir-6850, hsa-mir-6851, hsa-mir-6852, hsa-mir-6853, hsa-mir-6855, hsa-mir-6862-1, hsa-mir-6862-2, hsa-mir-6864, hsa-mir-6865, hsa-mir-6868, hsa-mir-6871, hsa-mir-6874, hsa-mir-6877, hsa-mir-6878, hsa-mir-6879, hsa-mir-6883, hsa-mir-6890, hsa-mir-7-1, hsa-mir-7106, hsa-mir-7113, hsa-mir-761, hsa-mir-762, hsa-mir-7703, hsa-mir-7706, hsa-mir-7845,
hsa-mir-7974, hsa-mir-7976, hsa-mir-8066, hsa-mir-8077, hsa-mir-8086, hsa-mir-922, hsa-mir-93, hsa-mir-933, hsa-mir-935, hsa-mir-942, hsa-mir-96
